# Early differentiative tumor cell, Brain, Medulloblastoma

Organism: Mus musculus
Source: CellMarker 2.0
Tissue: Brain
Condition: Medulloblastoma

Marker genes (4):
- Barhl1 (BarH like homeobox 1): experiment (PMID 35080986)
- Neurod1 (neurogenic differentiation 1): experiment (PMID 35080986)
- Tubb3 (tubulin, beta 3 class III): experiment (PMID 35080986)
- Meg3 (maternally expressed 3): experiment (PMID 35080986)

Papers: Enhancing CDK4/6 inhibitor therapy for medulloblastoma using nanoparticle delivery and scRNA-seq-guided combination with sapanisertib. Science advances 2022 (PMID 35080986)
